Organism: Homo sapiens
Source: Enrichr library ChEA 2022
Set type: target genes near binding peaks of a transcription factor in ChIP experiments
Resource: https://maayanlab.cloud/chea3/

Genes (733):
DOCK5, PDK4, ABCB10, GAS1, CITED2, SLC10A3, MTHFR, PRDX4, HES1, BCL3, ANGPT2, TYW5, SDK2, CUTC, IL31RA, RNF11, WDFY1, AHNAK, PLEKHM3, CYC1, ELOVL6, ATPAF2, MFN2, SERINC2, ETNK1,
GJD2, PIK3IP1, ZNF839, ZNHIT3, GNL2, HIBADH, TBPL1, ANO5, VAV2, HMOX2, KAT2B, IFNGR2, TRHR, ZNF710, STOML1, PRKCE, BROX, GPC4, PSMA7, RPIA, TMEM44, EIF4EBP2, ZNRF3, FOXO3, ZNF704,
OSTN, IGF2BP3, TPRG1, RUNX1T1, PDGFRB, STK38, STK40, NUP133, BIRC6, FLYWCH1, XPO7, POU3F3, VPS13D, VPS18, IRF2BP2, PCBP2, CCNT1, MCM4, RPS27L, PFDN4, FIBP, SCOC, PRKAG2, SLC12A6, INHBA,
ADRA1A, UBE3C, STARD5, MLN, SCARA5, MASTL, LZTS1, LRRC27, ZNF425, ASAP1, ACTN4, FEZF1, SPATA2L, TNS3, VPS37B, UBE2B, DPYSL2, RAB6A, TBL1X, CXCL12, ARAP3, SPACA3, USP25, TNFSF8, SIDT2,
KRT7, LHCGR, DNAJC6, CTIF, CBX4, SMAD7, OSBPL6, RSAD1, BTBD10, INSRR, BAIAP3, AMZ1, FAM167A, UBA6, ATP6V1C2, COL6A3, FAM43A, PARP14, TONSL, SEC13, RAP2A, ZBTB46, CCDC159, BTBD1, ARRDC3,
LAGE3, CSRNP1, NECAP2, PPP1R35, CPA1, INPP5K, HGF, CTBP1, FZD9, GNG4, SEMA5B, PSMD3, PKM, ELN, SH3D19, SLC16A1, RFESD, EIF2D, RLF, CDK13, TIAM2, SLC22A4, NR1D1, BCOR, TMEM41B,
EPAS1, TSC1, TPST1, TACC2, ZNHIT1, MTA2, BCR, PHF3, TRIM23, MBOAT7, NFKB1, YPEL5, GOT2, DIABLO, TM9SF3, LCTL, LIN54, CHD3, TPRG1L, BACH2, MUC2, NKD2, FAR1, TSC22D4, METTL8,
NCOR2, EIF4B, JPH1, NDUFV2, RPRD1A, IRF2BPL, CREBL2, CNPPD1, CRISPLD1, CAMKMT, LNX1, ADAM28, CCDC28A, PPP1R3D, VAPB, PARP1, ZNF407, TMEM170A, SPRY1, HVCN1, RRM2B, SMOX, TIMM9, SAP30, WWC1,
PURB, STARD4, SLC2A4RG, EXT1, PNRC1, RLIM, TRIM27, CBLL1, CCDC117, EIF2B3, ZNF277, NES, NDUFS2, LPIN1, FGD2, TMEM41A, MKRN1, IREB2, DNAJB6, ZNF33B, HARBI1, SPOP, SEMA7A, SUPT3H, ANKRD35,
ZNF697, STAG2, HEY2, HDDC2, CCND3, SRSF7, SNAI2, SCARB1, NRSN2, GUCA1B, MAFK, KRI1, RBM45, TARBP1, CSNK1G2, MYC, ANGPTL2, PRDX6, PITRM1, CDC45, SLC35B3, SIGLEC9, PPIF, FOXP4, UBB,
MYO1B, ADARB1, CHP1, ZNF395, CYCS, SNRPE, MBD5, PRKRIP1, GEMIN8, TMEM127, ZER1, HECW2, SOCS6, APOL5, PCDH1, DTNBP1, STAMBPL1, ZZEF1, ZBTB33, DUSP14, TRIM55, SLC6A6, SORL1, TNPO1, TNFRSF10B,
SLC44A3, PLB1, SKIL, PCMTD1, TMEM50B, TFDP2, IFT70A, CNOT8, RBBP8, GSG1, CHAC1, LRRK1, EBF3, PKNOX1, SF3A3, PGAP1, GAS2L1, NUGGC, INSIG2, ELF4, GNA12, CDH17, CBX6, ETS1, HYAL3,
GDF6, PUM1, MEPCE, TBC1D19, ZMIZ1, PRKCD, GGCX, ABTB1, CYP26B1, FRAT1, THBS1, PYROXD2, GNB1, TXN2, CEBPB, NR2F1, ABCF1, KRT18, BMP10, AKAP9, NFATC2, CAPZA2, AUH, HBP1, MYO16,
SLC29A4, CDK2AP2, DUSP4, CBX7, ANXA2R, APP, DUSP10, ARB2A, MMP16, SPRYD7, OGFOD2, CRABP1, IRF6, UBASH3B, STAT4, TMEM222, PPP4C, SLC25A16, SLC25A45, WSB1, CCDC50, LASP1, FANCE, APC, ENG,
CRELD2, SYNCRIP, NCOA3, PHLPP1, PDK1, ASPG, TSHZ3, BANP, ETF1, ADAM8, YTHDC1, AP4M1, ALDH1A3, UBE2Z, BCLAF1, CERK, TIMP2, GSTA4, DRAP1, ILK, SECISBP2, SPATA2, SLC38A10, RASGEF1A, RIOK3,
SFXN1, MOSPD1, FUBP1, ABCA1, GTSE1, MEIS2, SLC2A9, ASB1, SESTD1, PCMT1, SLC6A19, PARD6A, FGFRL1, PPM1D, RAD21, HLX, TSLIG3B, PYCR2, TM2D3, LRRC15, S100A16, CAPNS1, INSC, SCLT1, UHRF1,
CSAD, RBFOX2, ATG7, CATSPER1, GGA2, PTP4A2, AGAP3, HMGB2, IDH3G, DHX33, NABP1, ADAMTS16, NAA20, LMO2, PAPPA, CP, DACT3, PGPEP1L, SPRY2, ZNF282, GEMIN5, WNT7B, SQSTM1, ULK1, FAM8A1,
CACUL1, PPP2R5B, TSFM, CALML4, SPRED2, PRRT3, PIM3, PLK3, RFK, MYT1, TRAPPC10, GNB2, FBXO32, RHOB, DSCC1, LAP3, TNS1, SH3TC1, SERPINE1, MTCH1, ARF3, SPTY2D1, CD55, CPEB2, KCTD20,
SEMA3E, VPS41, CORO2B, MTMR14, PPM1G, FOXP1, CYP27C1, PTBP3, RICTOR, CLN8, TUT1, NTMT1, SBF2, SPCS2, TCEA2, PLA2G4A, PDGFRL, PTPN14, PDIA3, RAI14, DENR, PPP1CC, ZNF692, NDRG1, YY1,
TGM2, EPM2A, CARD10, EPC2, CBX8, GSTP1, HEBP2, MRPS28, UBL7, ANP32E, ARHGEF12, DUSP11, RUSC2, LIF, WDR35, LRRFIP2, TPGS1, BNIP3L, ECE1, WDR48, SOX12, ICOSLG, NUPR1, OSBPL2, PGK1,
NEK1, GLRX2, RBM22, YWHAB, SAR1A, BRD3, CHIC2, RALGDS, ZSWIM4, KXD1, SERINC3, KLF10, PPOX, PSAP, MAN2A2, PRKAR2A, FAM135A, SNRPA1, RABGEF1, IBA57, SOCS2, DDIT4, FNBP4, FCHO2, NDFIP2,
TFR2, ATAD2, CUL7, FGD5, CIB4, HS3ST4, PDS5A, TPCN1, SSU72, FIS1, MFNG, GAL, FCN2, TNRC18, CLIC4, ARID2, FKBP5, PIGP, INO80C, CLTC, FAM53B, DHTKD1, SEPSECS, ECI1, KDM3B,
MAPRE2, NFIA, ATG2A, HSPA8, DAZAP2, KLHDC2, RFXAP, IGSF21, KCNT2, TEAD3, CIC, DDX20, IL1R1, TAB1, TSKU, ATXN2L, RTKN, CPQ, MN1, TOB2, MNT, GPSM1, ACOT13, WNT10A, KLF9,
MTF2, EML4, PXDN, NR3C1, FCGR2A, HENMT1, AZI2, UNCX, ZHX1, TNFRSF1A, UGP2, DEPTOR, SUN2, TBX15, EGFL7, FLT4, RASA3, ALDH1L1, STAT3, CLASP2, STK17A, PIP4K2A, CABIN1, MAP3K13, STX18,
HTR2A, CRY2, GRB7, TYRO3, OMA1, EEF2K, YIPF4, FTL, PABPC1, EYA1, CTNNBL1, SMPDL3A, MEMO1, ZFAND3, KAT6A, JUP, OTUD1, ING3, TFPI, OPALIN, MAP3K8, PRSS55, CYSTM1, NARF, AASDH,
FTH1, LAMTOR1, TAF4, ZMPSTE24, PAFAH2, ORAI1, BAG6, PDE3B, SKIDA1, SLC19A1, SERTAD2, RBM17, AP5S1, PRMT3, ATP6V0E1, CAMKK1, SPAST, MIOS, DCP1B, CHPF, BCAR1, TBC1D15, SREBF2, PHPT1, CYP7B1,
OGT, PPP1R21, SEMA4C, USH2A, PLXDC2, PLXNA2, LNPEP, PKP1, LDLRAD3, RC3H1, CRTC2, GSR, YWHAQ, ZBTB2, PHIP, CPA5, RAB7A, CTF1, EHBP1L1, SYNJ2, KPNB1, WDR37, FNTA, HUS1, CDC42EP1,
CRBN, HSF2BP, SH3BP5L, ITPKB, KLHDC10, BCAP31, FBRS, CSNK2B, EIF4EBP1, ALOX5AP, CACNA1C, FRAT2, INO80E, GTPBP1, SP3, ITGB5, DISC1, CTDSP2, EXO1, GGNBP2, TRA2B, DNMT3A, GXYLT1, MAST2, EEF1E1,
PDGFC, PFN3, MID1IP1, PSMA1, NAP1L5, KLF15, KLHDC3, MEIS1, TGFBR3, ARL3, RSBN1L, ABHD14A-ACY1, ERLEC1, ARID1B, R3HDM4, RFC2, RPL7L1, RBPJ, PDIA5, SUB1, ARHGEF4, SMAD3, PLTP, NCS1, GPR146,
TGFBR2, ZFX, SUSD2, PSMG4, DHRS3, ZBTB7B, BHLHE40, FKBP9

Gene set: FOXP2 23625967 ChIP-Seq PFSK-1 AND SK-N-MC Human
Study: PMID:23625967
